oxidoreductase activity, acting on paired donors, with incorporation or reduction of molecular oxygen, reduced pteridine as one donor, and incorporation of one atom of oxygen
Mus musculus, Gene Ontology annotations

Catalysis of an oxidation-reduction (redox) reaction in which hydrogen or electrons are transferred from reduced pteridine and one other donor, and one atom of oxygen is incorporated into one donor.

Identifier: GO:0016714
Parent terms: is a monooxygenase activity; is a oxidoreductase activity, acting on paired donors, with incorporation or reduction of molecular oxygen
Child terms with annotated genes: phenylalanine 4-monooxygenase activity (3); tryptophan 5-monooxygenase activity (2); tyrosine 3-monooxygenase activity (1); glyceryl-ether monooxygenase activity (1)
Aspect: molecular function
Evidence codes: IEA electronic annotation

Genes annotated directly: enables, IEA (4):
- Tph1 (tryptophan hydroxylase 1)
- Pah (phenylalanine hydroxylase)
- Tph2 (tryptophan hydroxylase 2)
- Th (tyrosine hydroxylase)

Further genes annotated to more specific terms (3):
- Pcbd1 (pterin 4 alpha carbinolamine dehydratase/dimerization cofactor of hepatocyte nuclear factor 1 alpha (TCF1) 1)
- Agmo (alkylglycerol monooxygenase)
- Pcbd2 (pterin 4 alpha carbinolamine dehydratase/dimerization cofactor of hepatocyte nuclear factor 1 alpha (TCF1) 2)
